AML193
Homo sapiens, Harmonizome dataset DepMap CRISPR Gene Dependency

Acute Myeloid Leukemia cell line (Cancer Dependency Map)

Link: https://depmap.org/portal/cell_line/ACH-000557
Set type: cell line
Association: gene-cell line associations by sensitivity of cell line to gene knockdown
Measurement: relative cell proliferation

Genes (289):
SLC35G6, SIAH3, REEP4, TGM3, GFI1, RRM2B, GALNT18, STC1, PREX1, SPACA7, PICALM, FZD3, TSHZ2, PCK1, EGR3, SLC35G3, VSX2, RAB14, SCARA5, FEM1A, PAK6, CHRNA2, FAM167A, ARHGEF6, THSD1,
SUN5, ABCC3, ECT2L, OR13F1, CIB4, LOXL2, CEBPA, IFNB1, MICU1, KCNMB1, MTR, BCL2, SLC26A9, OR4K15, SP140, DIXDC1, CHGB, DLEU7, RNF5, SDC1, GTF2I, LAMP2, IMPDH1, HAO1, DIPK1C,
NLK, NRAS, ACE2, CCR2, TRHR, LZTS1, DSE, BLK, LHFPL5, KCTD9, RAF1, HSPA12B, RD3, NKAIN4, OR5AN1, SERPINA11, SPTLC2, SIRPG, STXBP1, DNAJB13, SMOX, ADAP1, EHD3, PDYN, MYT1L,
FBXO7, PKP2, KIAA1958, PRAG1, TSC1, ARMCX4, SLC25A48, SIAE, PSD2, LMCD1, EVA1C, DPY19L2, ZNF559, PRSS3, PRND, CCL20, SLC5A3, CCR5, MYB, GJB6, ARSI, ATP8A2, WFDC8, PRELP, SCN11A,
CHD5, FAM184B, CACNG7, SLC12A5, ADAM7, PSG6, PROSER2, FGB, BEND2, NLRP13, STAC2, HADHA, KCNB1, PRR22, AFTPH, NLRC4, AP1M1, NQO2, VIPAS39, FGFBP2, IZUMO3, FURIN, RCN1, MSLN, GEM,
PTP4A2, MCHR2, EFEMP1, PPEF1, SPRYD7, PMP2, CCND2, CBLN3, ZBP1, IRF2BP2, SLC8A2, C2, SIGLEC5, RETN, LYZL4, OR4S1, STX1A, OR6F1, CD59, HSPA12A, PDE9A, DUSP29, CLEC16A, EPHA2, NAALADL2,
ATXN3L, SYNCRIP, SHOC2, SSMEM1, PLG, ZNF284, TMEM69, KEL, C20orf96, FOXI2, COL17A1, CSF1R, ARG1, DAB2IP, OR10C1, GRTP1, CSF2RB, PPY, SLX9, TNNT3, CLEC7A, FCAMR, SYNDIG1, KSR2, SPP2,
KRTAP12-2, TRPV6, PPP1R17, TAS2R16, MKI67, MCC, MUSK, PRKD1, CD164L2, PATE1, SLAMF9, CST9, MUC22, PIRT, IRS2, SLC45A1, H2AP, ZNF679, MTCL1, H2AC1, IGSF5, DCT, HSPB7, HEATR5B, BRD7,
SPATA31F1, CCND3, MAS1, LPL, LILRA2, RD3L, KTN1, KRTAP19-3, RTL6, FAM110D, CCDC68, USP26, IFITM2, JAZF1, DSPP, PI4KB, VENTX, ITGA11, GFRA2, PSG8, TNIP2, PSKH2, MOS, ODAD3, FKBP1B,
ADISSP, ARSF, MAP2K2, NSG2, ZEB2, KRTAP10-11, PRAMEF20, AARD, FAM120A, SPANXN5, PRPH, CD3D, KRTAP26-1, ARL8B, FAM161B, ITGA10, DMRT2, EGFL6, DNMT3L, RAPGEF3, IL37, CDHR1, B3GALT5, ZNF19, MRGPRE,
LMO7, OTOP3, SERPINB9, NLRP14, HSD17B2, ASB11, MTUS2, DEFB134, SIGLEC1, TPM4, CYP4F11, VWA5A, SERPINB2, SAT1, DLL4, KLRG1, HCN2, SLC20A1, TSPYL5, SOWAHB, CTAGE1, GIMAP5, XIRP1, STEAP4, CILP,
ENTPD2, TNNT2, PRPH2, MME, TMEM40, MAB21L4, PADI1, TNFRSF10B, ACSM6, AQP6, SLFN5, YY2, ATP13A4, MED13L
